Organism: Rattus norvegicus
Source: DrugCentral

Targets (6):
- Adra1a (adrenoceptor alpha 1A): pIC50 5.8; gpcr
- Adra1b (adrenoceptor alpha 1B): pIC50 5.8; gpcr
- Adra1d (adrenoceptor alpha 1D): pIC50 5.8; gpcr
- Adra2a (adrenoceptor alpha 2A): pIC50 7.52; gpcr
- Adra2b (adrenoceptor alpha 2B): pIC50 7.52; gpcr
- Adra2c (adrenoceptor alpha 2C): pIC50 7.52; gpcr

Compound: tetryzoline
